Nfe2l2 (nuclear factor, erythroid derived 2, like 2)
Mus musculus, TFLink, small-scale evidence

Targets (53):
- Txnrd1 (thioredoxin reductase 1): chromatin immunoprecipitation assay, inferred by curator [GTRD, ORegAnno, PAZAR, TRRUST]; PMID 26578589, 18971253, 27924024, 18445702, 29087512
- Mgst1 (microsomal glutathione S-transferase 1): chromatin immunoprecipitation assay, inferred by curator [GTRD, TRRUST]; PMID 29087512, 27924024, 21216258
- Mt1 (metallothionein 1): chromatin immunoprecipitation assay, inferred by curator [GTRD, TRRUST]; PMID 29087512, 18445702, 27924024
- Krt16 (keratin 16): inferred by curator [TRRUST]; PMID 29087512, 20926689
- Il10 (interleukin 10): inferred by curator [TRRUST]; PMID 21454555, 29087512
- Mdm2 (MDM2 proto-oncogene): chromatin immunoprecipitation assay, inferred by curator [GTRD, ORegAnno, PAZAR, TRRUST]; PMID 26578589, 21211512, 18971253, 27924024, 29087512
- Tnfsf11 (tumor necrosis factor (ligand) superfamily, member 11): inferred by curator [TRRUST]; PMID 29087512, 23085426
- Fos (Fos proto-oncogene, AP-1 transcription factor subunit): chromatin immunoprecipitation assay, inferred by curator [GTRD, TRRUST]; PMID 24521946, 29087512, 27924024
- Gsta2 (glutathione S-transferase, alpha 2 (Yc2)): inferred by curator [TRRUST]; PMID 29087512, 15870285
- Txnip (thioredoxin interacting protein): chromatin immunoprecipitation assay, inferred by curator [GTRD, TRRUST]; PMID 22869588, 29087512, 27924024
- Mcm7 (minichromosome maintenance complex component 7): chromatin immunoprecipitation assay, inferred by curator [GTRD, TRRUST]; PMID 22739985, 29087512, 27924024
- Cebpb (CCAAT/enhancer binding protein beta): chromatin immunoprecipitation assay, inferred by curator [GTRD, ORegAnno, PAZAR, TRRUST]; PMID 22138520, 26578589, 18971253, 27924024, 29087512
- Calcoco2 (calcium binding and coiled-coil domain 2): inferred by curator [TRRUST]; PMID 29087512, 24667209
- Bglap (bone gamma carboxyglutamate protein): inferred by curator [TRRUST]; PMID 16613847, 29087512
- Gsta1 (glutathione S-transferase, alpha 1 (Ya)): chromatin immunoprecipitation assay, inferred by curator [GTRD, TRRUST]; PMID 19474220, 29087512, 27924024
- Hmox1 (heme oxygenase 1): chromatin immunoprecipitation assay, inferred by curator [GTRD, ORegAnno, PAZAR, TRRUST]; PMID 14752028, 20074672, 19674192, 23566812, 27924024, 22670665 and 24 more
- Prdx1 (peroxiredoxin 1): chromatin immunoprecipitation assay, inferred by curator [GTRD, ORegAnno, PAZAR, TRRUST]; PMID 14752028, 26578589, 18971253, 27924024, 29087512, 17234762
- Bcl2 (B cell leukemia/lymphoma 2): inferred by curator [TRRUST]; PMID 29087512, 22275372
- Bglap3 (bone gamma-carboxyglutamate protein 3): inferred by curator [TRRUST]; PMID 24521946, 29087512
- Nfatc1 (nuclear factor of activated T cells, cytoplasmic, calcineurin dependent 1): inferred by curator [TRRUST]; PMID 24521946, 29087512
- Areg (amphiregulin): chromatin immunoprecipitation assay, inferred by curator [GTRD, TRRUST]; PMID 24921206, 29087512, 27924024
- Abcc4 (ATP-binding cassette, sub-family C member 4): inferred by curator [TRRUST]; PMID 17668877, 29087512, 20395535; chromatin immunoprecipitation assay, inferred by curator [GTRD, ORegAnno, PAZAR, TRRUST]; inferred by curator [TRRUST]; PMID 26578589, 18971253, 27924024, 20395535, 17668877, 29087512
- Gclc (glutamate-cysteine ligase, catalytic subunit): chromatin immunoprecipitation assay, inferred by curator [GTRD, ORegAnno, PAZAR, TRRUST]; PMID 26578589, 18971253, 27924024, 18445702, 29087512
- Prdx2 (peroxiredoxin 2): chromatin immunoprecipitation assay, inferred by curator [GTRD, TRRUST]; PMID 27924024, 29087512, 20978343
- Abcc3 (ATP-binding cassette, sub-family C member 3): inferred by curator [TRRUST]; PMID 17668877, 29087512
- Scarb1 (scavenger receptor class B, member 1): chromatin immunoprecipitation assay, inferred by curator [GTRD, TRRUST]; PMID 14752028, 29087512, 27924024
- Nfe2l2 (nuclear factor, erythroid derived 2, like 2): inferred by curator [TRRUST]; PMID 23676441, 29087512
- Il1rn (interleukin 1 receptor antagonist): chromatin immunoprecipitation assay, inferred by curator [GTRD, TRRUST]; PMID 21454555, 29087512, 27924024
- Fmo3 (flavin containing monooxygenase 3): inferred by curator [TRRUST]; PMID 25193093, 29087512
- Cyp2a5 (cytochrome P450, family 2, subfamily a, polypeptide 5): inferred by curator [TRRUST]; PMID 20887713, 17303623, 20402460, 29087512, 22497566, 22859313
- Cox17 (cytochrome c oxidase assembly protein 17, copper chaperone): chromatin immunoprecipitation assay, inferred by curator [GTRD, TRRUST]; PMID 11997103, 29087512, 27924024
- Sod2 (superoxide dismutase 2, mitochondrial): chromatin immunoprecipitation assay, inferred by curator [GTRD, TRRUST]; PMID 29087512, 27924024, 24253037
- Sdha (succinate dehydrogenase complex, subunit A, flavoprotein (Fp)): chromatin immunoprecipitation assay, inferred by curator [GTRD, TRRUST]; PMID 9492280, 29087512, 27924024
- Fas (Fas cell surface death receptor): chromatin immunoprecipitation assay, inferred by curator [GTRD, TRRUST]; PMID 15086909, 29087512, 27924024
- Nfkb1 (nuclear factor of kappa light polypeptide gene enhancer in B cells 1, p105): chromatin immunoprecipitation assay, inferred by curator [GTRD, TRRUST]; PMID 24521946, 29087512, 27924024
- Ptgds (prostaglandin D2 synthase (brain)): inferred by curator [TRRUST]; PMID 24029383, 29087512
- Ugt1a6a (UDP glucuronosyltransferase 1 family, polypeptide A6A): chromatin immunoprecipitation assay, inferred by curator [GTRD, ORegAnno, PAZAR, TRRUST]; PMID 26578589, 18971253, 27924024, 19474220, 29087512
- Runx2 (runt related transcription factor 2): chromatin immunoprecipitation assay, inferred by curator [GTRD, TRRUST]; PMID 24521946, 29087512, 27924024
- Srxn1 (sulfiredoxin 1 homolog (S. cerevisiae)): inferred by curator [TRRUST]; PMID 19027064, 20826812, 18445702, 18761713, 29087512, 21466852
- Cd36 (CD36 molecule): chromatin immunoprecipitation assay, inferred by curator [GTRD, TRRUST]; PMID 29087512, 18514070, 27924024, 18585365
- Akr1b1 (aldo-keto reductase family 1 member B): chromatin immunoprecipitation assay, inferred by curator [GTRD, TRRUST]; PMID 29087512, 27924024, 15655294
- Tgfb1 (transforming growth factor, beta 1): chromatin immunoprecipitation assay, inferred by curator [GTRD, TRRUST]; PMID 29087512, 27924024, 20103708
- Slc40a1 (solute carrier family 40 (iron-regulated transporter), member 1): inferred by curator [ORegAnno, PAZAR, TRRUST]; PMID 21303654, 29087512, 18971253, 26578589
- Acvr1 (activin A receptor, type 1): chromatin immunoprecipitation assay, inferred by curator [GTRD, TRRUST]; PMID 29087512, 27924024, 20103708
- Slc7a11 (solute carrier family 7 (cationic amino acid transporter, y+ system), member 11): chromatin immunoprecipitation assay, inferred by curator [GTRD, ORegAnno, PAZAR, TRRUST]; PMID 12235164, 26578589, 18971253, 27924024, 29087512
- Sult1e1 (sulfotransferase family 1E, member 1): inferred by curator [TRRUST]; PMID 25922074, 29087512
- Sqstm1 (sequestosome 1): chromatin immunoprecipitation assay, inferred by curator [GTRD, TRRUST]; PMID 14752028, 29087512, 27924024
- Cdkn2c (cyclin dependent kinase inhibitor 2C): chromatin immunoprecipitation assay, inferred by curator [GTRD, TRRUST]; PMID 22504641, 29087512, 27924024
- Nqo1 (NAD(P)H dehydrogenase, quinone 1): chromatin immunoprecipitation assay, inferred by curator [GTRD, ORegAnno, PAZAR, TRRUST]; PMID 17278884, 26578589, 25107906, 16785233, 18971253, 27924024 and 4 more
- Keap1 (kelch-like ECH-associated protein 1): chromatin immunoprecipitation assay, inferred by curator [GTRD, TRRUST]; PMID 20173742, 15581590, 20421418, 27924024, 29087512
- Pparg (peroxisome proliferator activated receptor gamma): inferred by curator [TRRUST]; PMID 29087512, 20224069, 24039005, 20089859
- Sp7 (Sp7 transcription factor 7): inferred by curator [TRRUST]; PMID 24521946, 29087512
- Abcc2 (ATP-binding cassette, sub-family C member 2): chromatin immunoprecipitation assay, inferred by curator [GTRD, TRRUST]; PMID 17668877, 29087512, 27924024
